Organism: Drosophila melanogaster
Source: Alliance of Genome Resources disease annotations
Evidence codes: IEA electronic annotation

Associated genes (1):
- oc (ocelliless): implicated via orthology, IEA based on CRX (Hsa), Crx (Mmu)

Disease: cone-rod dystrophy 2
A cone-rod dystrophy that has material basis in heterozygous mutation in the CRX gene on chromosome 19q13.
Identifier: DOID:0111005
Synonyms: CORD2; CRD2; RCRD2; retinal cone-rod dystrophy 2
Parent terms: is a cone-rod dystrophy; is a retinitis pigmentosa
